Organism: Caenorhabditis elegans
Source: Gene Ontology annotations
Aspect: biological process
Evidence codes: IEA electronic annotation

Genes annotated directly (1):
- scc-2 (Nipped-B-like protein scc-2): involved in, IEA

GO term: chromatin looping
A chromatin organization process that starts with the loading of an extrusion motor (by an SMC family complex) onto the chromatin, followed by chromatin extrusion that stops at loop anchoring sites on the chromosome.
Identifier: GO:0140588
Synonyms: chromatin loop assembly; DNA loop extrusion
Parent terms: is a chromatin organization
